Phenotype: tegula
Species: Drosophila melanogaster
Database: FlyBase phenotype annotations (phenotypic class, or the anatomical structure affected)
Description: The most proximal part of the anterior margin of the wing hinge. It is tightly packed with sensilla, bearing ~16 campaniform, 7 trichoid, 3 macrochaetae, 4 microchaetae.
Identifier: FBbt:00004730
Parent terms: is a section of wing margin; part of wing hinge; part of anterior wing margin

Genes whose perturbation gives this phenotype (3):
- Dr (Drop): Dr<Δ68> (somatic clone) PMID:16093324
- ds (dachsous): ds<38k> (ectopic) PMID:15175250
- tup (tailup): tup<ex4> (ectopic, somatic clone) PMID:17409113; tup<2> (ectopic, somatic clone) PMID:17409113
